Set: PAC motif
Species: Homo sapiens
Database: Harmonizome dataset InterPro Predicted Protein Domain Annotations
Link: https://www.ebi.ac.uk/interpro/entry/IPR001610
Set type: protein domain
Association: protein-protein domain associations by sequence similarity to domain signatures
Measurement: association by computational motif search

Genes (26):
- BMAL2 (basic helix-loop-helix ARNT like 2)
- NPAS1 (neuronal PAS domain protein 1)
- KCNH8 (potassium voltage-gated channel subfamily H member 8)
- KCNH5 (potassium voltage-gated channel subfamily H member 5)
- ARNT2 (aryl hydrocarbon receptor nuclear translocator 2)
- NPAS2 (neuronal PAS domain protein 2)
- HIF1A (hypoxia inducible factor 1 subunit alpha)
- HIF3A (hypoxia inducible factor 3 subunit alpha)
- PER1 (period circadian regulator 1)
- EPAS1 (endothelial PAS domain protein 1)
- NPAS3 (neuronal PAS domain protein 3)
- KCNH6 (potassium voltage-gated channel subfamily H member 6)
- SIM1 (SIM bHLH transcription factor 1)
- KCNH7 (potassium voltage-gated channel subfamily H member 7)
- BMAL1 (basic helix-loop-helix ARNT like 1)
- PER3 (period circadian regulator 3)
- AHR (aryl hydrocarbon receptor)
- KCNH3 (potassium voltage-gated channel subfamily H member 3)
- CLOCK (clock circadian regulator)
- KCNH1 (potassium voltage-gated channel subfamily H member 1)
- PER2 (period circadian regulator 2)
- NCOA2 (nuclear receptor coactivator 2)
- SIM2 (SIM bHLH transcription factor 2)
- KCNH2 (potassium voltage-gated channel subfamily H member 2)
- KCNH4 (potassium voltage-gated channel subfamily H member 4)
- ARNT (aryl hydrocarbon receptor nuclear translocator)
